Organism: Mus musculus
Source: miEAA, miRTarBase mature

microRNAs (1):
mmu-miR-350-3p

microRNA set: Iqcj
